GO term: positive regulation of lipopolysaccharide-mediated signaling pathway
Species: Bos taurus
Database: Gene Ontology annotations
Description: Any process that activates or increases the frequency, rate or extent of signaling in response to detection of lipopolysaccharide.
Identifier: GO:0031666
Synonyms: positive regulation of lipopolysaccharide-mediated signalling pathway; positive regulation of LPS-mediated signaling pathway; up regulation of lipopolysaccharide-mediated signaling pathway; up-regulation of lipopolysaccharide-mediated signaling pathway; upregulation of lipopolysaccharide-mediated signaling pathway
Parent terms: is a positive regulation of response to biotic stimulus; is a positive regulation of signal transduction; is a regulation of lipopolysaccharide-mediated signaling pathway; is a positive regulation of response to external stimulus
Regulates: positively regulates lipopolysaccharide-mediated signaling pathway
Aspect: biological process
Evidence codes: IBA biological aspect of ancestor; IEA electronic annotation; ISS sequence or structural similarity

Genes annotated directly (6):
- TRAF6 (TNF receptor associated factor 6): involved in, IEA
- CD14 (CD14 molecule): involved in, ISS
- BMP6 (bone morphogenetic protein 6): involved in, IEA
- LY96 (lymphocyte antigen 96): involved in, IBA
- CD180 (CD180 molecule): involved in, IBA; IEA
- PRKCA (protein kinase C alpha): involved in, ISS
